Organism: Drosophila melanogaster
Source: FlyEnrichr library KEGG 2019
Set type: genes taking part in a curated pathway

Genes (42):
Agpat1 Agpat3 Agpat4 Akr1B Aldh Aldh7A1 ARY CG10638 CG10863 CG11425 CG11426 CG11437 CG11438 CG12746 CG12766 CG15450 CG1941 CG1946 CG2767 CG31075 CG31140 CG34384 CG6083 CG7997 CG8298
CG9436 CG9886 Dgat2 Dgk Dgkepsilon Gk1 Gk2 Gpat4 laza Lpin mdy mino mri Mulk rdgA wun wun2

Gene set: Glycerolipid metabolism
